Set: GOBP_NEGATIVE_REGULATION_OF_ALPHA_BETA_T_CELL_PROLIFERATION
Species: Homo sapiens
Database: MSigDB 2026.2.Hs, GO biological process
Description: negative regulation of alpha-beta T cell proliferation
Exact source: GO:0046642

Members (12):
ARG2 CD274 LGALS9 LGALS9B LGALS9C SLC4A2 TARM1 TNFRSF14 TWSG1 VSIR XCL1 ZBTB7B
